Transcription factor: ZNF385A (zinc finger protein 385A)
Species: Homo sapiens
Database: ChEA3 tissue library, retina
Content: genes co-expressed with the factor in samples of this tissue

Co-expressed genes (300):
GNG13, PRRT1, RAB3A, STXBP1, CDK5R2, VAMP2, MTATP6P1, NR1D1, RTBDN, CALY, TRAC, GNAO1, SLC17A7, RTP5, SYN1, FAM120B, ABCG4, SNCB, ZNF467, RASGRF1, NAT16, PCSK1N, ATP6V0A1, SAXO5, YPEL3,
CLIP3, C19orf81, CX3CL1, TLCD3B, DUSP8, DRD4, SP2, SMIM45, RDH8, C1QL2, ACHE, ASPDH, FEV, IQSEC1, GRINA, WNK2, BICRAL, SNAP91, GABARAPL2, TSPAN7, DRD2, OR13J1, CNRIP1, GNAZ, LIN7B,
CPNE6, TMEM138, ANKRD34A, CHCHD10, TMEM108, ZFR2, STX1B, ROGDI, PCBP3, CDIP1, TUSC2, TCEAL6, HCN1, MARCHF9, INAFM1, MAP4K1, KAT7, LCMT2, ATP5PF, RAB4B, ESPN, PVALB, CCDC136, NOL4L, HIRIP3,
CIPC, MT3, ANKRD33, ARL3, CEND1, ATP1B2, CABLES2, HPCA, CABP1, CAMK2N2, SDR39U1, CDR1, SULT4A1, RAP1GAP, PLEKHB1, R3HDM2, RCAN2, SLC45A1, TPBGL, SLC32A1, PCP4, MAPK8IP2, CFC1, BRD3OS, RTN4RL1,
NRTN, BCAN, ESRRB, SYT3, SYN2, KCNC1, HSPB6, SMAP2, KAT5, VDAC1, RERE, SLC6A1, FAIM2, AMACR, ATP6V0B, LINGO1, TAFA3, KCNIP2, SMIM29, USP2, ASB8, KCNJ10, TRAJ49, POU6F1, SMDT1,
CFAP77, PIP4P1, IDI2, CLEC2L, GRIN1, CACNG3, SH3GL2, GP1BB, ZER1, SLC24A2, ATP6V0C, UNC5A, INPP5J, TMEM59L, SPINK4, SPAG7, BSCL2, ARHGAP32, CHRNA2, MAP7D2, SYNGR3, CAMTA1, RP11-169I9.2, TOB2, PABPC1L2B,
UBE2QL1, ATP5IF1, SGIP1, COX7A1, MEF2D, PTPRN, PACSIN1, SLC25A4, CPLX1, SLC24A3, RIPOR1, LGI3, NRN1L, TMCC2, RP11-624J6.2, EPB41L1, DHPS, HIPK2, NRXN2, RP11-291L22.9, DYNLRB1, DNM1, RNF157, C1QL1, GSC2,
GAREM1, STAC2, BACC1, ARHGAP44, TCEAL2, VSNL1, MADD, SYCE3, HAPLN4, DSCAML1, WDTC1, AMIGO1, GABRR1, ZNF362, LDOC1, FAM193A, ADRB1, DTNBP1, NCDN, EIF4E1B, WIPF3, NEFH, MYL4, C1orf122, NECAP1,
CYGB, SUSD4, COBLL1, IFI27L2, ABHD10, PRIMA1, RIMKLA, PDE6G, AFF1, BID, OPN1SW, B4GAT1, SUSD6, GABRG2, APOO, SCRT1, POM121, SNRPN, COPS9, ENO2, SLC38A3, BBOF1, CLCNKA, SLITRK2, RBM23,
PPP2R5B, GPR158, USP11, MT1F, CKMT1B, NEBL, SPACA9, DHRS11, DBP, DNAJC18, SLC6A9, PTPRN2, MAP1LC3A, HCN2, TCEA2, SPTB, LBHD1, PHF24, OPN1LW, STK35, C2CD2, ANKRD53, DTX1, PDE4A, FAM222A,
BEX5, PCP4L1, WBP2, SLC8A3, CNNM1, GORASP2, RSPH1, SPPL2C, AANAT, VOPP1, RP11-96L14.7, COX17, SYNDIG1L, CNTNAP5, PANX2, TOM1L2, SIRT3, CACNG2, KLC2, TTC9B, LRTM1, SCAMP5, PEBP4, CAMK1D, ATN1,
SNAP25, F8A1, FRS3, DPP6, MAK, SCN1B, ABLIM2, MT-ATP8, TMEM25, RCVRN, PNMA6A, SLN, GLS2, REEP6, PCSK2, MCF2, C6orf136, NCOA1, VAMP1, ATP11A, TRBC2, SMIM24, ADCY5, RETREG3, RAI2
